GO term: protein catabolic process, modulating synaptic transmission
Species: Mus musculus
Database: Gene Ontology annotations
Description: Any protein degradation process, occurring at a presynapse, that regulates synaptic transmission.
Identifier: GO:0099546
Parent terms: is a protein catabolic process at synapse
Regulates: regulates chemical synaptic transmission
Aspect: biological process
Evidence codes: IBA biological aspect of ancestor; ISO sequence orthology

Genes annotated directly (1):
- Rnf216 (ring finger protein 216): involved in, IBA; ISO
